Organism: Homo sapiens
Source: Human Phenotype Ontology gene annotations

Genes with this phenotype in their diseases (11):
- NR5A1 (nuclear receptor subfamily 5 group A member 1): 46,XY partial gonadal dysgenesis (ORPHA:251510, occasional)
- SRY (sex determining region Y): 46,XY partial gonadal dysgenesis (ORPHA:251510, occasional)
- NR0B1 (nuclear receptor subfamily 0 group B member 1): 46,XY partial gonadal dysgenesis (ORPHA:251510, occasional)
- ZFPM2 (zinc finger protein, FOG family member 2): 46,XY partial gonadal dysgenesis (ORPHA:251510, occasional)
- VAMP7 (vesicle associated membrane protein 7): 46,XY partial gonadal dysgenesis (ORPHA:251510, occasional)
- MAP3K1 (mitogen-activated protein kinase kinase kinase 1): 46,XY partial gonadal dysgenesis (ORPHA:251510, occasional)
- SOX9 (SRY-box transcription factor 9): 46,XY partial gonadal dysgenesis (ORPHA:251510, occasional)
- DHX37 (DEAH-box helicase 37): 46,XY partial gonadal dysgenesis (ORPHA:251510, occasional)
- WT1 (WT1 transcription factor): 46,XY partial gonadal dysgenesis (ORPHA:251510, occasional)
- WWOX (WW domain containing oxidoreductase): 46,XY partial gonadal dysgenesis (ORPHA:251510, occasional)
- GATA4 (GATA binding protein 4): 46,XY partial gonadal dysgenesis (ORPHA:251510, occasional)

Phenotype: Testicular gonadoblastoma
The presence of a gonadoblastoma of the testis.
Identifier: HP:0000030
Parent terms: is a Gonadoblastoma; is a Testicular neoplasm
